Organism: Rattus norvegicus
Source: miEAA, GO Annotations indirect mature

microRNAs (2):
- rno-miR-146a-5p
- rno-miR-29a-3p

microRNA set: positive regulation of follicle-stimulating hormone secretion (GO:0046881)
